Organism: Mus musculus
Source: miEAA, miRBase Seed family mature

microRNAs (1):
mmu-miR-7119-3p

microRNA set: AAAAACA
